Disease: amelogenesis imperfecta type 1E
Species: Xenopus tropicalis
Database: Alliance of Genome Resources disease annotations
Description: An amelogenesis imperfecta that has material basis in X-linked dominant mutation in the gene encoding amelogenin (AMELX).
Identifier: DOID:0110058
Synonyms: AI1E; AIH1; AMELOGENESIS IMPERFECTA, HYPOMATURATION TYPE, WITH SNOW-CAPPED TEETH; amelogenesis imperfecta hypomaturationtype with snow-capped teeth; amelogenesis imperfecta, hypoplastic/hypomaturation, X-linked 1; amelogenesis imperfecta, type 1E, with snow-capped teeth
Parent terms: is a X-linked dominant disease; is a amelogenesis imperfecta
Evidence codes: IEA electronic annotation

Associated genes (1):
- amelx (amelogenin X-linked): implicated via orthology, IEA based on AMELX (Hsa), Amelx (Mmu)
